chondroitin sulfate proteoglycan biosynthetic process
Caenorhabditis elegans, Gene Ontology annotations

The chemical reactions and pathways resulting in the formation of chondroitin sulfate proteoglycans, which consist of a core protein linked to a chondroitin sulfate glycosaminoglycan. The chondroitin sulfate chain is composed of the repeating disaccharide unit beta-(1,4)-D-glucuronic acid-beta-(1,3)-N-acetyl-D-galactosamine, the latter of which can be O-sulfated. Chondroitin sulfate chains are covalently linked to serine/threonine residues (O-linked) of the core protein via a tetrasaccharide linker sequence (xylose-galactose-galactose-glucuronate).

Identifier: GO:0050650
Synonyms: chondroitin sulfate proteoglycan anabolism; chondroitin sulfate proteoglycan biosynthesis; chondroitin sulfate proteoglycan formation; chondroitin sulfate proteoglycan synthesis; chondroitin sulphate proteoglycan biosynthesis; chondroitin sulphate proteoglycan biosynthetic process
Parent terms: is a proteoglycan biosynthetic process; is a chondroitin sulfate proteoglycan metabolic process; is a protein O-linked glycosylation via xylose
Aspect: biological process
Evidence codes: IBA biological aspect of ancestor; IDA direct assay; IEA electronic annotation; IGI genetic interaction; IMP mutant phenotype

Genes annotated directly (5):
- sqv-7 (UDP-sugar transporter sqv-7): involved in, IMP PMID:11005858
- chst-1 (Carbohydrate sulfotransferase chst-1): involved in, IDA PMID:27645998; IMP PMID:27703236; IEA
- sqv-3 (Xylosylprotein 4-beta-galactosyltransferase): involved in, IMP PMID:11005858
- sqv-8 (Galactosylgalactosylxylosylprotein 3-beta-glucuronosyltransferase sqv-8): involved in, IMP PMID:11005858; IBA
- sqv-6 (Xylosyltransferase sqv-6;protein xylosyltransferase): involved in, IGI with UniProtKB:Q811B1 PMID:12584198; IBA

Genes annotated directly: involved in, IBA (8):
glct-1, glct-2, glct-3, glct-4, glct-5, glct-6, mig-22, sqv-5

Genes annotated directly: involved in, IEA (27):
- B0273.115 (Chitotriosidase-1)
- C18B2.2 (sulfotransferase family protein)
- C31B8.9 (sulfotransferase family protein)
- C54F6.3 (Carbohydrate sulfotransferase)
- F01D5.10 (Carbohydrate sulfotransferase)
- F17B5.4 (sulfotransferase family protein)
- F20C5.7 (uncharacterized protein)
- F25E5.2 (uncharacterized protein)
- F36D1.8 (Carbohydrate sulfotransferase)
- F40C5.1 (Transposase)
- F49D11.3 (Carbohydrate sulfotransferase)
- F49D11.6 (Carbohydrate sulfotransferase)
- F55B12.2 (Carbohydrate sulfotransferase)
- F56H6.13 (Carbohydrate sulfotransferase)
- F56H6.4 (Carbohydrate sulfotransferase)
- F59D12.3 (Sulfotransferase domain-containing protein)
- K06H6.5 (sulfotransferase family protein)
- K07H8.8 (sulfotransferase family protein)
- T09E11.3 (sulfotransferase family protein)
- T15D6.1 (sulfotransferase family protein)
- T24A6.16 (LisH domain-containing protein)
- T27C5.12 (sulfotransferase family protein)
- vep-2 (Putative sulfotransferase vep-2)
- Y48G1BL.7 (Carbohydrate sulfotransferase)
- Y87G2A.16 (Carbohydrate sulfotransferase)
- ZK1025.2 (sulfotransferase family protein)
- ZK1025.8 (sulfotransferase family protein)
